Proteinuria
Homo sapiens, DisGeNET, all sources

UMLS: C0033687
Class: Finding

Score 0.3 or more (46):
LMX1B, AGTR1, TGFB1, HAVCR1, NPHS1, APOE, COL4A5, MYH9, SPP1, TRPC6, INF2, HLA-DRB1, AGT, ALB, ALOX5AP, FAS, RHOA, CLCN5, CTSB, CTSL, CYBB, DNASE1, DPP4, GUSB, CFH,
HLA-B, HLA-DQA1, NR4A1, IFNG, IL1RN, LAMB2, LEP, MPV17, NCK1, PAK1, PAK2, POMC, PPARA, PTGS2, REN, SCNN1A, SOD1, VEGFA, NPHS2, NCK2, MUC16

Score 0.1 to 0.3 (183):
C6, CLU, CD55, ACE, ICAM1, CXCL10, LEPR, MGAT5, NCF2, NPPB, SERPINA1, SDC1, SLC9A1, SNRPD1, VTN, OPTN, RAB38, TMEM163, SORCS1, NCKAP5, ACTN4, APOA1, ARHGDIA, ATP7B, B2M,
CFB, C1QA, C1R, C3, SCARB2, ERCC8, CLCNKB, COL4A3, COL4A4, COX6B1, COX8A, COX10, CTLA4, CTNS, DLST, DNASE1L3, EHHADH, ELN, ERCC4, ERCC6, ACSL4, FGA, FH, FOXC2, FLT1,
FN1, G6PC1, SLC37A4, GATA3, GBA1, GDNF, GLA, GSN, GTF2I, HLA-DPA1, HLA-DPB1, HMOX1, HNF4A, CFI, INSR, IRAK1, ITGA3, LCAT, LIMK1, LRP2, LYZ, MAX, CD46, MDH2, MEFV,
MT-CO1, MT-CO2, MT-CO3, MT-ND1, MT-ND4, MT-ND5, MT-ND6, MT-TE, MT-TF, MT-TH, MT-TK, MT-TL1, MT-TN, MT-TQ, MT-TS1, MT-TS2, MT-TW, MYO1E, NEU1, NOS3, NOTCH2, OCRL, PRDX1, PAX2, PMM2,
PRODH, PRTN3, PTPRO, RET, RFC2, SAA1, SCO1, SDHA, SDHB, SDHC, SDHD, SLC12A3, STAT4, HNF1B, THBD, VHL, CLIP2, WT1, ZAP70, TRIM25, CUBN, LAGE3, SLC25A11, OFD1, ITGA8,
DGKE, APOL1, SGPL1, BAZ1B, PSTPIP1, SLC7A7, SNAP29, GTF2IRD1, LPIN2, MAGI2, MAFB, AMMECR1, SLC35A1, CORIN, WDR4, ADAMTS13, TREX1, FASTKD2, FAN1, KIF1B, NUP160, CD2AP, KCNE5, KANK2, SH2B1,
MMACHC, PTPN22, TBL2, SMARCAL1, TPRKB, COQ6, PLCE1, TACO1, ANLN, TBC1D8B, SARS2, SDHAF2, OSGEP, TMEM127, NUP133, PDSS2, NUP107, WDR19, VPS33A, NUP85, COQ8B, AMN, SLITRK6, COA8, LMNB2,
WDR73, COX14, TP53RK, COX20, STOX1, MFF-DT, PET100, HELLPAR

Score below 0.1, mostly text-mined (10):
- HPSE (heparanase)
- ADM (adrenomedullin)
- F3 (coagulation factor III, tissue factor)
- ACKR1 (atypical chemokine receptor 1 (Duffy blood group))
- HP (haptoglobin)
- NR3C2 (nuclear receptor subfamily 3 group C member 2)
- TFPI (tissue factor pathway inhibitor)
- ADIPOQ (adiponectin, C1Q and collagen domain containing)
- ACE2 (angiotensin converting enzyme 2)
- HPSE2 (heparanase 2 (inactive))
